# Recurrent abscess formation

Organism: Homo sapiens
Source: Human Phenotype Ontology gene annotations

An increased susceptibility to abscess formation, as manifested by a medical history of recurrent abscesses.

Genes with this phenotype in their diseases (11):
- AP3B1 (adaptor related protein complex 3 subunit beta 1): Hermansky-Pudlak syndrome 2 (OMIM:608233, 1/2)
- FCN3 (ficolin 3): immunodeficiency due to ficolin3 deficiency (OMIM:613860)
- SP110 (SP110 nuclear body protein): Hepatic veno-occlusive disease-immunodeficiency syndrome (ORPHA:79124, occasional)
- TTC7A (tetratricopeptide repeat domain 7A): Combined immunodeficiency-multiple intestinal atresia (ORPHA:436252, occasional)
- CEBPE (CCAAT enhancer binding protein epsilon): immunodeficiency 108 (OMIM:260570, 3/3)
- CD3D (CD3 delta subunit of T-cell receptor complex): T-B+NK+ severe combined immunodeficiency due to CD3delta/CD3epsilon/CD3zeta deficiency (ORPHA:169160, occasional)
- CD247 (CD247 molecule): T-B+NK+ severe combined immunodeficiency due to CD3delta/CD3epsilon/CD3zeta deficiency (ORPHA:169160, occasional)
- CD3E (CD3 epsilon subunit of T-cell receptor complex): T-B+NK+ severe combined immunodeficiency due to CD3delta/CD3epsilon/CD3zeta deficiency (ORPHA:169160, occasional)
- NCF2 (neutrophil cytosolic factor 2): granulomatous disease, chronic, autosomal recessive, cytochrome b-positive, type 2 (OMIM:233710, 3/3)
- PI4KA (phosphatidylinositol 4-kinase alpha): Combined immunodeficiency-multiple intestinal atresia (ORPHA:436252, occasional)
- SYK (spleen associated tyrosine kinase): immunodeficiency 82 with systemic inflammation (OMIM:619381, 1/6)

Further genes annotated to more specific terms (12):
LCP2 GJB2 CTSC PSEN1 IKBKG PSENEN BTK SEC61A1 GJB6 STAT3 CARMIL2 UBE2A

Identifier: HP:0002722
Parent terms: is a Recurrent infections
Child terms with annotated genes: Recurrent cutaneous abscess formation (12)
